Organism: Homo sapiens
Source: Gene Ontology annotations
Aspect: biological process
Evidence codes: IBA biological aspect of ancestor; IDA direct assay; IEA electronic annotation; IMP mutant phenotype; ISS sequence or structural similarity; TAS traceable author statement

Genes annotated directly (22):
- AEN (apoptosis enhancing nuclease): involved in, IDA PMID:18264133; IBA
- BAG6 (BAG cochaperone 6): involved in, IMP PMID:17403783
- BCL3 (BCL3 transcription coactivator): acts upstream of or within, IMP PMID:16384933
- CDIP1 (cell death inducing p53 target 1): acts upstream of or within, IMP PMID:17599062 | involved in, IBA
- DDIT4 (DNA damage inducible transcript 4): involved in, ISS; IEA
- DYRK2 (dual specificity tyrosine phosphorylation regulated kinase 2): involved in, IDA PMID:17349958
- EP300 (EP300 lysine acetyltransferase): involved in, IDA PMID:17403783
- HIPK1 (homeodomain interacting protein kinase 1): involved in, IBA
- HIPK2 (homeodomain interacting protein kinase 2): involved in, TAS PMID:18974774; IBA
- IFI16 (interferon gamma inducible protein 16): acts upstream of or within, IDA PMID:14654789
- PHLDA3 (pleckstrin homology like domain family A member 3): involved in, IDA PMID:19203586; IBA
- PML (PML nuclear body scaffold): involved in, ISS; IEA
- PPP2R5C (protein phosphatase 2 regulatory subunit B'gamma): involved in, IMP PMID:17245430
- PYCARD (PYD and CARD domain containing): involved in, IMP PMID:14730312
- RPS27L (ribosomal protein S27 like): involved in, IDA PMID:17057733; IDA PMID:18056458
- SIRT1 (sirtuin 1): involved in, IMP PMID:20100829
- SNW1 (SNW domain containing 1): involved in, IMP PMID:21460037
- TMEM109 (transmembrane protein 109): involved in, IBA
- TP53 (tumor protein p53): acts upstream of or within, IDA PMID:14654789; IDA PMID:14744935 | involved in, IMP PMID:16213212; IDA PMID:17403783; IBA; IEA
- TP63 (tumor protein p63): involved in, IBA
- TP73 (tumor protein p73): involved in, IDA PMID:18174154; IDA PMID:19490146; IBA
- USP28 (ubiquitin specific peptidase 28): involved in, IDA PMID:16901786

GO term: intrinsic apoptotic signaling pathway in response to DNA damage by p53 class mediator
The series of molecular signals in which an intracellular signal is conveyed to trigger the apoptotic death of a cell. The pathway is induced by the cell cycle regulator phosphoprotein p53, or an equivalent protein, in response to the detection of DNA damage, and ends when the execution phase of apoptosis is triggered.
Identifier: GO:0042771
Parent terms: is a intrinsic apoptotic signaling pathway in response to DNA damage; is a intrinsic apoptotic signaling pathway by p53 class mediator
